microRNA set: positive regulation of memory T cell activation (GO:2000568)
Species: Mus musculus
Database: miEAA, GO Annotations indirect mature

microRNAs (5):
- mmu-miR-34b-5p
- mmu-miR-30e-5p
- mmu-miR-17-5p
- mmu-miR-149-5p
- mmu-miR-124-3p
